Organism: Homo sapiens
Source: Enrichr library IDG Drug Targets 2022
Set type: protein targets of a drug or compound
Resource: https://drugcentral.org/

Genes (9):
- DHFR (dihydrofolate reductase)
- FOLR1 (folate receptor alpha)
- FOLR2 (folate receptor beta)
- FPGS (folylpolyglutamate synthase)
- GART (phosphoribosylglycinamide formyltransferase, phosphoribosylglycinamide synthetase, phosphoribosylaminoimidazole synthetase)
- SHMT1 (serine hydroxymethyltransferase 1)
- SLC19A1 (solute carrier family 19 member 1)
- SLC46A1 (solute carrier family 46 member 1)
- TYMS (thymidylate synthetase)

Gene set: Pemetrexed
